microRNA set: endolysosome lumen (GO:0036021)
Species: Homo sapiens
Database: miEAA, GO Annotations indirect mature

microRNAs (51):
- hsa-miR-377-5p
- hsa-miR-4794
- hsa-miR-96-5p
- hsa-miR-4735-5p
- hsa-miR-27b-3p
- hsa-miR-20b-5p
- hsa-miR-3978
- hsa-miR-6765-3p
- hsa-miR-502-5p
- hsa-miR-20a-5p
- hsa-miR-30a-5p
- hsa-miR-655-5p
- hsa-miR-92a-3p
- hsa-miR-664a-5p
- hsa-miR-4291
- hsa-miR-411-5p
- hsa-miR-3149
- hsa-miR-7162-3p
- hsa-miR-7854-3p
- hsa-miR-106b-5p
- hsa-miR-6086
- hsa-miR-519d-3p
- hsa-miR-4710
- hsa-miR-17-5p
- hsa-miR-93-5p
- hsa-miR-2053
- hsa-miR-3672
- hsa-miR-1271-5p
- hsa-miR-3622b-3p
- hsa-miR-8066
- hsa-miR-6849-3p
- hsa-miR-769-5p
- hsa-miR-944
- hsa-miR-4775
- hsa-miR-590-3p
- hsa-miR-4768-3p
- hsa-miR-218-5p
- hsa-miR-4310
- hsa-miR-1294
- hsa-miR-3622a-3p
- hsa-miR-183-5p
- hsa-miR-6864-3p
- hsa-miR-7157-5p
- hsa-miR-215-5p
- hsa-miR-192-5p
- hsa-miR-296-3p
- hsa-miR-4786-5p
- hsa-miR-4433a-3p
- hsa-miR-26b-5p
- hsa-miR-544b
- hsa-miR-642a-5p
